# phosphatidylglycerophosphatase activity

Organism: Homo sapiens
Source: Gene Ontology annotations
Aspect: molecular function
Evidence codes: IBA biological aspect of ancestor; IEA electronic annotation; ISS sequence or structural similarity

Catalysis of the reaction: phosphatidylglycerophosphate + H2O = phosphatidylglycerol + phosphate.

Genes annotated directly (1):
- PTPMT1 (protein tyrosine phosphatase mitochondrial 1): enables, IEA; ISS; IBA

Identifier: GO:0008962
Parent terms: is a phosphatase activity
